Disease: congenital disorder of glycosylation type IIj
Species: Rattus norvegicus
Database: Alliance of Genome Resources disease annotations
Description: A congenital disorder of glycosylation type II that has material basis in an autosomal recessive mutation of the COG4 gene on chromosome 16q22.1.
Identifier: DOID:0070262
Synonyms: carbohydrate deficient glycoprotein syndrome type IIj; CDG2J; CDG IIj; CDGIIj; CDG syndrome type IIj; COG4-CDG
Parent terms: is a congenital disorder of glycosylation type II; is a autosomal recessive disease
Evidence codes: IEA electronic annotation

Associated genes (2):
- Cog4 (component of oligomeric golgi complex 4): implicated via orthology, IEA based on COG4 (Hsa)
- Ctns (cystinosin, lysosomal cystine transporter): implicated via orthology, IEA based on ERS1 (Sce)
